# MBTD1 (mbt domain containing 1)

Organism: Homo sapiens
Source: GTRD 20.06
Method: at least one ChIP-seq meta-cluster of the factor in the promoter, -1000 to +100 bp from the transcription start site

Bound genes (3144):
AAR2, ABCA10, ABCA17P, ABCA3, ABCA7, ABCB10, ABCB8, ABCC4, ABCD3, ABCF1, ABHD11, ABHD14B, ABHD18, ABHD4, ABHD6, ABRAXAS1, ABT1, AC000035.1, AC002470.1, AC004771.3, AC004839.2, AC004895.1, AC005229.4, AC005696.1, AC005920.1,
AC006238.1, AC006974.2, AC008406.3, AC008572.1, AC008763.1, AC009126.1, AC009133.4, AC009309.1, AC009812.1, AC010327.5, AC010336.1, AC010761.6, AC010894.3, AC011445.2, AC012313.9, AC012615.1, AC015631.1, AC015802.4, AC016257.1, AC020659.2, AC020765.2, AC020910.5, AC023347.1, AC024651.2, AC026803.2,
AC034102.3, AC034102.6, AC044849.1, AC064801.1, AC068724.1, AC069213.1, AC073046.1, AC073263.2, AC073314.1, AC079305.1, AC079305.3, AC083843.2, AC087521.3, AC090360.1, AC091271.1, AC092279.1, AC092295.1, AC092944.1, AC093249.2, AC093503.1, AC093512.1, AC093677.2, AC093916.1, AC099343.2, AC100778.3,
AC103724.3, AC105137.2, AC106028.2, AC114271.1, AC115618.1, AC116021.1, AC120024.1, AC131235.3, AC133550.3, AC134043.2, AC137590.2, AC137630.3, AC139530.1, AC147067.1, AC243585.2, AC245052.1, AC245140.2, ACADM, ACAP3, ACAT2, ACIN1, ACO1, ACOT7, ACOX3, ACP2,
ACSL4, ACTL6A, ACTL8, ACTMAP, ACTN3, ACTR10, ACTR3B, ACTR3C, ACTR5, ACVR2A, ACY1, ACYP2, ADAM11, ADAM9, ADAMTS20, ADAMTS6, ADAP1, ADAT1, ADCK5, ADGRE3, ADGRL1, ADK, ADPGK, ADRM1, ADSL,
ADSS1, AF213884.3, AFDN, AFF1, AGAP3, AGFG2, AGGF1, AGPAT2, AGPS, AGPS-DT, AHCTF1, AHCYL1, AHCYL2, AIFM1, AIMP2, AJUBA, AK4, AK7, AKIRIN2, AKR1A1, AKT1S1, AL023806.1, AL049780.2, AL080276.2, AL109945.1,
AL110292.1, AL118558.3, AL132711.1, AL132857.1, AL133372.2, AL133551.1, AL136301.1, AL138831.1, AL138831.2, AL139099.4, AL139412.1, AL157888.1, AL158152.2, AL161669.3, AL162311.3, AL353771.1, AL355490.2, AL356652.1, AL357314.1, AL358613.2, AL359711.2, AL360012.1, AL365295.1, AL445490.1, AL450468.2,
AL592071.1, AL592494.2, AL627171.1, ALDH16A1, ALDH18A1, ALDH1B1, ALDH9A1, ALDOA, ALG1, ALG13, ALG2, ALG3, ALG5, ALKBH2, ALKBH3-AS1, ALKBH4, AMPD2, ANAPC1, ANAPC2, ANAPC7, ANGEL1, ANK1, ANKRA2, ANKRD11, ANKRD16,
ANKRD17, ANKRD17-DT, ANKRD24, ANKRD35, ANKRD37, ANKRD40, ANKRD62, ANKRD9, ANO7, ANP32B, ANP32E, ANTKMT, ANXA11, ANXA2, ANXA7, AOPEP, AP000547.3, AP000769.2, AP001160.2, AP001160.3, AP004609.3, AP005329.3, AP1G1, AP3M2, AP3S2,
AP4B1, APBA3, APBB3, APIP, APLF, AQP11, ARF1, ARFRP1, ARHGAP1, ARHGAP11B-DT, ARHGAP31-AS1, ARHGAP4, ARHGAP5, ARHGDIA, ARHGEF12, ARHGEF19, ARHGEF2, ARHGEF2-AS2, ARID1A, ARID2, ARID3B, ARID4A, ARID5B, ARL3, ARL4A,
ARMC10, ARMC5, ARMC6, ARMH1, ARMH4, ARPC5L, ARRDC1-AS1, ARRDC2, ARSG, ARVCF, ASAP3, ASNS, ASPM, ASPSCR1, ATAD2, ATAD3A, ATAD3B, ATF1, ATF2, ATF4, ATF5, ATF6, ATF6-DT, ATF7IP2, ATG13,
ATG3, ATG4B, ATG5, ATM, ATP13A1, ATP13A3, ATP1A1-AS1, ATP23, ATP2A2, ATP5F1A, ATP5MC2, ATP5MC3, ATP5MF, ATP5MF-PTCD1, ATP5MJ, ATP6V0A1, ATP6V0C, ATP6V0E1, ATP6V1D, ATP6V1E2, ATP8B1-AS1, ATPAF2, ATPSCKMT, ATXN2, ATXN2-AS,
ATXN3, ATXN7L1, AUH, AUP1, AURKA, AURKB, AURKC, AVL9, AXDND1, B3GALNT1, B3GALNT2, B3GALT1-AS1, B3GALT4, B3GALT9, B3GAT3, B4GALT2, B4GALT3, B9D1, BABAM2, BACC1, BAG5, BANK1, BAP1, BAZ1A-AS1, BAZ1B,
BCAN-AS2, BCAP29, BCAT1, BCAT2, BCDIN3D-AS1, BCKDHA, BCKDK, BCL2L11, BCL2L2, BCL2L2-PABPN1, BCL7B, BCL7C, BCL9, BCR, BCRP8, BECN1, BET1L, BICD2, BIRC5, BIRC6, BLMH, BLOC1S3, BLOC1S4, BLTP2, BMERB1,
BMP8B, BMPR1A, BNIP1, BNIP2, BORA, BRAT1, BRCA1, BRCA2, BRD2, BRF1, BRK1, BRPF1, BRWD1, BSG, BTBD19, BTF3L4, BTK, BTN2A1, BTN2A2, BTN2A3P, BUD31, BYSL, C10orf95-AS1, C11orf21, C14orf119,
C14orf39, C15orf61, C16orf86, C18orf32, C19orf25, C19orf38, C19orf44, C19orf48P, C1orf159, C1orf174, C1orf35, C1QBP, C1QTNF6, C20orf96, C2CD2L, C4orf36, C5orf24, C6orf62, C6orf89, C8G, C8orf33, C8orf58, C8orf82, C9orf163, C9orf43,
CABIN1, CABLES2, CAD, CALM1, CALM3, CALR, CALR3, CAMK2G, CAMKMT, CAMLG, CAMTA1, CAMTA2, CAP1P2, CAPNS1, CAPRIN1, CAPZB, CARM1, CARNMT1, CARS1, CAST, CATSPERD, CBFA2T2, CBLN3, CBR4, CBX3P2,
CBX4, CBX5, CCDC106, CCDC107, CCDC110, CCDC112, CCDC116, CCDC124, CCDC126, CCDC137, CCDC148, CCDC192, CCDC28B, CCDC47, CCDC57, CCDC6, CCDC61, CCDC66, CCDC77, CCDC78, CCDC88A, CCDC88B, CCDC88C, CCDC88C-DT, CCDC92,
CCDC97, CCN1, CCNB1, CCNB1IP1, CCND1, CCND2, CCND3, CCNDBP1, CCNE2, CCNH, CCNJ, CCNL1, CCNYL2, CCT2, CCT5, CCT6A, CD164, CD63, CD63-AS1, CD84, CDC16, CDC25C, CDC34, CDC42, CDC42EP1,
CDC42EP2, CDC42SE1, CDC45, CDC73, CDCA4, CDCA5, CDHR3, CDK10, CDK11A, CDK13, CDK2AP2, CDK4, CDK5RAP1, CDK5RAP3, CDK6, CDK7, CDK8, CDKAL1, CDKL1, CDKL3, CDKN2C, CDKN3, CEBPB-AS1, CEBPG, CEBPZ,
CELSR2, CENPF, CENPP, CENPU, CEP170, CEP72, CEP89, CEP95, CERS5, CERS6, CES2, CFAP36, CFAP57, CFAP97, CFL1, CGRRF1, CHAC1, CHCHD10, CHD2, CHD9, CHEK1, CHEK2, CHMP1A, CHMP2B, CHMP4A,
CHMP4C, CHP1, CHST10, CIAO2B, CIC, CIDECP1, CILP2, CIRBP, CITED2, CIZ1, CKAP5, CKB, CKS2, CLASP2, CLASRP, CLCN3, CLDND1, CLIC1, CLIP2, CLK1, CLK2, CLN3, CLN6, CLP1, CLPTM1,
CLTC, CLUH, CMC1, CNBD2, CNIH1, CNOT1, CNOT2, CNOT6L, CNTN5, COA1, COA4, COA7, COA8, COASY, COCH, COG1, COG4, COIL, COLGALT2, COMMD10, COMMD6, COMTD1, COP1, COPE, COPG2,
COPS4, COPS5, COPS6, COPZ1, COQ10A, COQ4, COQ5, CORO1C, COX10, COX10-DT, COX15, COX18, COX20, COX7A2L, CPEB1, CPEB1-AS1, CPEB4, CPNE8, CPSF2, CRACR2B, CRAT, CRIP2, CRTC1, CRYBB2P1, CS,
CSAD, CSK, CSNK1D, CSNK2B, CSPP1, CSTF1, CT45A10, CTBP2, CTCF, CTCFL, CTDNEP1, CTDP1, CTDSP2, CTHRC1, CTIF, CTNNB1, CTR9, CTSC, CTTN, CTU1, CTU2, CUEDC2, CUL1, CUL4B, CUL5,
CUL9, CUTA, CUTC, CUX1, CXXC1, CYB5D1, CYB5R4, CYCS, CYTH2, CZIB, CZIB-DT, DAB1, DALRD3, DANCR, DAZAP1, DCAF11, DCAF17, DCAF4, DCAF5, DCAKD, DCLRE1B, DCLRE1C, DCP1A, DCUN1D4, DCXR,
DCXR-DT, DDB1, DDHD2, DDIT3, DDIT4, DDX1, DDX11, DDX11-AS1, DDX19A, DDX19A-DT, DDX23, DDX25, DDX31, DDX41, DDX42, DDX49, DDX5, DDX50, DDX51, DDX56, DDX6, DECR2, DENND1A, DENND3, DENND3-AS1,
DENND4B, DEXI, DGKA, DGKE, DGKQ, DGKZ, DHCR7, DHCR7-DT, DHH-AS1, DHRS13, DHRS7, DHX15, DHX29, DHX33, DHX34, DHX37, DIABLO, DIDO1, DIS3L2, DKC1, DLGAP4-AS1, DLX1, DMC1, DMTF1, DMTF1-AS1,
DMXL1, DNAAF19, DNAAF3, DNAAF5, DNAH14, DNAH8, DNAJA3, DNAJB1, DNAJB12, DNAJB9, DNAJC11, DNAJC12, DNAJC19, DNAJC2, DNAJC21, DNAJC8, DNAL1, DNALI1, DNASE2, DNLZ, DNM1, DNPH1, DNTTIP1, DOHH, DOK1,
DPAGT1, DPH2, DPH6, DPH6-DT, DPH7, DPY19L3, DPY19L3-DT, DR1, DRC9, DRG2, DSTYK, DTD2, DTL, DTWD1, DUS2, DUS3L, DUSP28, DYNC2I1, DYNLL1, DYNLT1, DYNLT2, DYNLT4, DYRK4, E2F6, EBAG9,
EBLN3P, EBNA1BP2, ECE1, ECE2, ECI1, EEF1A1, EEF1AKMT3, EEF1B2, EEF1D, EEF1E1, EEF2, EEF2K, EFCAB9, EFNA3, EFTUD2, EGR2, EGR3, EHD1, EHHADH, EHMT1, EI24, EIF1, EIF1B, EIF2A, EIF2AK4,
EIF2B5, EIF2S1, EIF2S2, EIF2S3, EIF3E, EIF3G, EIF3M, EIF4A1, EIF4A3, EIF4EBP3, EIF5A, EIF5B, ELAVL1, ELF2, ELFN1-AS1, ELOC, ELOVL1, ELP3, ELP5, ELP6, EMC1, EMC3, EME2, EML3, EML5,
ENDOG, ENDOV, ENGASE, ENKD1, ENKUR, ENO1, ENO1-AS1, ENO3, ENOPH1, ENSG00000119812, ENSG00000120709, ENSG00000124224, ENSG00000132204, ENSG00000133961, ENSG00000142539, ENSG00000144455, ENSG00000145979, ENSG00000148362, ENSG00000158169, ENSG00000163156, ENSG00000167774, ENSG00000171714, ENSG00000176933, ENSG00000178882, ENSG00000180385,
ENSG00000181222, ENSG00000187172, ENSG00000196295, ENSG00000196605, ENSG00000197912, ENSG00000198211, ENSG00000200084, ENSG00000203546, ENSG00000203761, ENSG00000213888, ENSG00000215067, ENSG00000215154, ENSG00000215447, ENSG00000215838, ENSG00000223745, ENSG00000224032, ENSG00000224063, ENSG00000224505, ENSG00000225975, ENSG00000226553, ENSG00000226853, ENSG00000227014, ENSG00000227706, ENSG00000227775, ENSG00000228782,
ENSG00000229766, ENSG00000229862, ENSG00000230185, ENSG00000231154, ENSG00000231294, ENSG00000232104, ENSG00000232756, ENSG00000232909, ENSG00000233672, ENSG00000233720, ENSG00000233825, ENSG00000234142, ENSG00000234494, ENSG00000236021, ENSG00000236269, ENSG00000236519, ENSG00000237643, ENSG00000239969, ENSG00000240790, ENSG00000243024, ENSG00000244879, ENSG00000245322, ENSG00000246560, ENSG00000246889, ENSG00000247324,
ENSG00000248925, ENSG00000249240, ENSG00000249494, ENSG00000249572, ENSG00000249650, ENSG00000249679, ENSG00000252211, ENSG00000253258, ENSG00000253582, ENSG00000253603, ENSG00000253695, ENSG00000253981, ENSG00000254483, ENSG00000254678, ENSG00000254692, ENSG00000254732, ENSG00000254829, ENSG00000254929, ENSG00000254979, ENSG00000255073, ENSG00000255198, ENSG00000255508, ENSG00000255513, ENSG00000255568, ENSG00000255921,
ENSG00000255992, ENSG00000256500, ENSG00000256566, ENSG00000256825, ENSG00000256950, ENSG00000257052, ENSG00000257135, ENSG00000257303, ENSG00000257327, ENSG00000257718, ENSG00000257921, ENSG00000258017, ENSG00000258038, ENSG00000258125, ENSG00000258186, ENSG00000258325, ENSG00000258457, ENSG00000258777, ENSG00000258790, ENSG00000258881, ENSG00000258995, ENSG00000259003, ENSG00000259080, ENSG00000259132, ENSG00000259522,
ENSG00000259717, ENSG00000259755, ENSG00000259784, ENSG00000259826, ENSG00000259843, ENSG00000259943, ENSG00000260007, ENSG00000260498, ENSG00000260778, ENSG00000260806, ENSG00000261029, ENSG00000261071, ENSG00000261459, ENSG00000261485, ENSG00000261514, ENSG00000261553, ENSG00000261832, ENSG00000261886, ENSG00000262001, ENSG00000262099, ENSG00000262633, ENSG00000262660, ENSG00000262879, ENSG00000263020, ENSG00000263063,
ENSG00000263884, ENSG00000264772, ENSG00000264845, ENSG00000265888, ENSG00000266673, ENSG00000266929, ENSG00000266950, ENSG00000267110, ENSG00000267282, ENSG00000267314, ENSG00000267740, ENSG00000267858, ENSG00000268230, ENSG00000268750, ENSG00000268790, ENSG00000268858, ENSG00000268870, ENSG00000269038, ENSG00000269054, ENSG00000269139, ENSG00000269303, ENSG00000270562, ENSG00000270705, ENSG00000271040, ENSG00000271361,
ENSG00000271741, ENSG00000271779, ENSG00000271849, ENSG00000271918, ENSG00000272195, ENSG00000272269, ENSG00000272438, ENSG00000272524, ENSG00000272662, ENSG00000272752, ENSG00000272916, ENSG00000272921, ENSG00000272994, ENSG00000273004, ENSG00000273015, ENSG00000273129, ENSG00000273154, ENSG00000273249, ENSG00000273345, ENSG00000274167, ENSG00000274760, ENSG00000274874, ENSG00000275198, ENSG00000275294, ENSG00000275515,
ENSG00000277072, ENSG00000277502, ENSG00000277511, ENSG00000277602, ENSG00000277830, ENSG00000278986, ENSG00000279069, ENSG00000279086, ENSG00000279140, ENSG00000279212, ENSG00000279259, ENSG00000279865, ENSG00000280046, ENSG00000280161, ENSG00000280194, ENSG00000280211, ENSG00000280233, ENSG00000280266, ENSG00000280671, ENSG00000280987, ENSG00000281010, ENSG00000281311, ENSG00000282996, ENSG00000283577, ENTPD1-AS1,
ENTPD3-AS1, ENTPD6, ENTR1, EP400, EP400P1, EPC1-AS1, EPCIP-AS1, EPM2A, EPM2AIP1, EPRS1, EPS15-AS1, EPS8L1, ERAL1, ERI3, ERICH6, ERICH6-AS1, ERLIN1, ERMARD, ESRRA, ESYT1, ESYT2, ETF1, ETV4, EVL, EXD1,
EXO1, EXOC3L4, EXOC8, EXOSC2, EXOSC3, EXOSC5, EXOSC7, EXOSC8, EXOSC9, EXTL2, EXTL3, EZH2, F12, F2RL3, FAAP20, FAAP24, FADS1, FADS2, FAF1, FAF2, FAM114A1, FAM133B, FAM13A, FAM162A, FAM174C,
FAM184A, FAM187A, FAM222B, FAM227B, FAM3C, FAM86C2P, FAM86KP, FAM89A, FANCD2, FANCM, FASN, FASTKD1, FBH1, FBL, FBRS, FBXL12, FBXL13, FBXL18, FBXL4, FBXL5, FBXO33, FBXO34, FBXO34-AS1, FBXO45, FBXO48,
FBXO5, FBXO7, FBXW2, FBXW5, FBXW8, FCHO1, FCHSD2, FEM1B, FEN1, FGD5-AS1, FHL3, FIRRE, FKBP3, FLJ13224, FLYWCH1, FMO5, FN3KRP, FNDC11, FOSL2, FOXA1, FOXK2, FOXL2, FOXL2NB, FOXP1, FPGS,
FRA10AC1, FRAT2, FRG1BP, FRG1CP, FRMD6, FRMD6-AS1, FRS3, FSAF1, FSD1L, FSIP1, FSTL3, FUCA2, FUOM, FUZ, FXN, FZD9, FZR1, G2E3, G3BP1, G3BP2, G6PC3, GABARAP, GABBR1, GABPB1, GALK1,
GALNT11, GALNT7, GAPVD1, GARRE1, GARS1, GART, GAS5, GATAD2B, GATC, GBA1, GBA1LP, GCN1, GCSAML, GDF15, GEMIN5, GEMIN7, GEN1, GET4, GFER, GFM1, GGA1, GGA3, GHDC, GID4, GID8,
GIHCG, GIT1, GIT2, GLA, GLIDR, GLOD4, GLRX2, GLYCTK, GMDS-DT, GMEB1, GNAS, GNAZ, GNB2, GNG11, GNL1, GNL2, GNL3, GNPAT, GNPDA1, GOLGA3, GOLGA5, GOLIM4, GOLPH3L, GORAB, GORAB-AS1,
GOSR2, GOT2, GP6, GPAM, GPANK1, GPATCH4, GPBP1L1, GPN3, GPR137C, GPR155, GPR158, GPSM3, GPT2, GPX4, GRAMD1A, GRINA, GRK2, GRK3, GRK3-AS1, GRK4, GRK6, GRPEL1, GSPT1, GSTCD, GTF3A,
GTF3C6, GUF1, GUSB, GZF1, H2AC15, H2AC25, H2AX, H2BC15, H2BC26, H3-3B, H3C9P, H4C2, H4C5, H4C8, HAGHL, HARBI1, HASPIN, HAT1, HAUS6, HBP1, HCFC1R1, HDAC4, HDAC4-AS1, HDGF, HDGFL3,
HDIP1, HEATR3, HELB, HEMK1, HEMK2, HERC1, HERPUD1, HERPUD2, HERPUD2-AS1, HES4, HEXD, HEXIM1, HEXIM2, HID1, HIF1A-AS3, HINT1, HIPK1, HIPK1-AS1, HIRA, HIVEP2, HLA-DMA, HM13, HMBS, HMGA1, HMGB1,
HMGN2, HMGN4, HMOX2, HMX3, HNRNPA1, HNRNPAB, HNRNPC, HNRNPDL, HNRNPF, HNRNPH1, HNRNPH2, HNRNPL, HNRNPU, HNRNPUL1, HNRNPUL2, HNRNPUL2-BSCL2, HOMEZ, HOOK2, HOXB9, HPS4, HRAS, HRC, HSCB, HSD11B1L, HSD11B2,
HSF2BP, HSP90AA1, HSP90AB1, HSPB1, HSPB9, HSPBP1, HSPD1, HSPE1, HSPE1-MOB4, HSPG2, HTATIP2, HTATSF1, HTRA2, IARS1, IBA57, IBA57-DT, ICAM2, ICE1, IER2, IFNAR2, IFNGR1, IFT25, IFT46, IFT70A, IFT70B,
IFT81, IGF2BP3, IKZF4, IL15RA, IL17RA, IL23A, IL4I1, IL5, ILF2, ILK, IMMP2L, IMMT, IMP4, IMPA2, IMPDH2, ING2, INHBE, INO80B, INO80B-WBP1, INTS1, INTS12, INTS4, INTS7, IPO4, IPO7,
IPO9, IPO9-AS1, IQCE, IQCH-AS1, IQGAP1, IQSEC1, IRAK1, IREB2, IRF2BP2, IRF9, IRGQ, ISG15, ISL2, ITFG2, ITFG2-AS1, ITGAE, ITPK1, ITPR1, ITPR1-DT, ITSN2, IVNS1ABP, JADE1, JADE2, JAK3, JARID2,
JKAMP, JMJD1C, JMJD6, JMJD7, JMJD7-PLA2G4B, JOSD1, JOSD2, KANSL1, KANSL1-AS1, KANSL1L, KANSL3, KAT14, KAT2A, KAT2B, KAT5, KATNAL1, KATNAL2, KAZALD1, KBTBD2, KCNC3, KCNH4, KCNH5, KCNIP2, KCNK1, KCTD15,
KCTD16, KCTD20, KCTD3, KDM1A, KDM5A, KDM6B, KDM7A, KDM7A-DT, KDM8, KEAP1, KHDRBS1, KHK, KHNYN, KIAA0232, KIAA1586, KIAA1958, KIAA2013, KICS2, KIF11, KIF13A, KIF16B, KIF21A, KIF23, KIF23-AS1, KIF2A,
KIFC3, KLF16, KLF4, KLHDC4, KLHL17, KLHL21, KLHL24, KLHL26, KLHL27, KMT5B, KMT5C, KPNA3, KPNA4, KPNA6, KPNB1, KPNB1-DT, KRABD3, L3HYPDH, LAMTOR2, LARP1, LARP4, LARP4B, LARP4B-DT, LARP7, LCA5L,
LCORL, LDAH, LDHA, LDHB, LEF1-AS1, LENG1, LENG8, LENG8-AS1, LEO1, LETMD1, LIG3, LINC-PINT, LINC00173, LINC00200, LINC00620, LINC00665, LINC00839, LINC00886, LINC00933, LINC01029, LINC01036, LINC01126, LINC01169, LINC01270, LINC01558,
LINC01876, LINC02166, LINC02288, LINC02321, LINC02377, LINC02693, LINC02985, LINC03009, LIPH, LITATS1, LMAN2L, LMNA, LMO4, LNCATV, LOC100288637, LOC100505942, LOC100533852, LOC100652758, LOC100996660, LOC101927259, LOC101927702, LOC101928087, LOC101929536, LOC105369167, LOC105370532,
LOC105370921, LOC105370941, LOC105371240, LOC105376944, LOC105379109, LOC107984948, LOC124900430, LOC124902453, LOC124902629, LOC124903031, LOC124903629, LOC127814295, LONP1, LONRF1, LONRF3, LPCAT4, LPXN, LRCH1, LRFN4, LRP12, LRP2BP, LRP4-AS1, LRRC14, LRRC37A3, LRRC37A6P,
LRRC42, LRRC56, LRRC59, LRRC61, LRRC8B, LRRC9, LRSAM1, LRWD1, LSG1, LSM10, LSM14A, LSM2, LSM5, LSS, LTAP1, LTBP3, LUC7L, LYL1, LYN, LYSMD1, LYSMD3, LZTR1, MACIR, MACO1, MACROD1,
MAD2L1BP, MAFG, MAFK, MAGOHB, MAK16, MALAT1, MAN1B1, MAN1B1-DT, MAN2A1, MANBAL, MAP2K1, MAP2K7, MAP3K10, MAP4, MAP4K5, MAPK15, MAPK6, MAPK6-DT, MAPK7, MAPK8IP2, MAPK8IP3, MAPKAPK5, MAPKAPK5-AS1, MAPRE2, MARCHF8,
MARK4, MARS1, MARVELD1, MAT2A, MAT2B, MATK, MATN1, MATN1-AS1, MAX, MAZ, MBD1, MBD3, MBD6, MBIP, MBOAT7, MCM3, MCM3AP-AS1, MCM8, MCMBP, MCOLN1, MCRIP1, MCRIP2, MCTS2, MDC1, MDM2,
MDM4, MDN1, ME2, MEAK7, MED15, MED19, MED20, MED25, MED29, MED4, MED6, MEF2A, MEF2D, MEIS1, MEPCE, METAP1, METAP1D, Metazoa_SRP, METTL1, METTL16, METTL21A, METTL23, METTL26, METTL3, METTL8,
MEX3C, MEX3D, MFGE8, MFN1, MFSD11, MFSD8, MGAT1, MGME1, MIA2, MIA2-AS1, MIB2, MICOS10-DT, MICOS13, MID1IP1, MIDEAS, MIEF1, MIER1, MILIP, MIMS1, MINDY2, MINDY2-DT, MIR1302-3, MIR132, MIR142HG, MIR153-1,
MIR17HG, MIR200CHG, MIR212, MIR3199-2, MIR3913-1, MIR4519, MIR4638, MIR4674, MIR4754, MIR4795, MIR5188, MIR5588, MIR5696, MIR574, MIR6508, MIR762HG, MIR933, MISFA, MIX23, MKLN1, MKNK2, MKRN2, MLF1, MLF1-DT, MLH1,
MLH3, MLLT1, MLLT10, MMD, MMP11, MNAT1, MNT, MON1B, MORC2, MORF4L1, MORF4L2, MOSPD3, MPDU1, MPDU1-AS1, MPG, MPHOSPH6, MPHOSPH9, MRM1, MRM3, MRNIP, MRNIP-DT, MRPL11, MRPL12, MRPL13, MRPL15,
MRPL17, MRPL20, MRPL24, MRPL3, MRPL4, MRPL40, MRPL42, MRPL44, MRPL45, MRPL54, MRPS12, MRPS15, MRPS17, MRPS18B, MRPS2, MRPS23, MRPS27, MRPS28, MRPS34, MRPS7, MRTFA, MRTO4, MSH5, MSH5-SAPCD1, MSI2,
MSL2, MSTO1, MTA3, MTBP, MTCH2, MTERF4, MTF2, MTG1, MTHFD1, MTHFD1L, MTHFD2, MTIF2, MTMR4, MTO1, MTREX, MTRFR, MUS81, MUTYH, MXD3, MYBBP1A, MYBPC2, MYCBP2, MYCL, MYL12A, MYLIP,
MYNN, MYO1D, MYO9A, MZF1, MZT1, NAA10, NAA38, NABP1, NADK, NADK2, NADSYN1, NAF1, NAGLU, NALT1, NAP1L4, NAPEPLD, NARS1, NASP, NAT10, NBR2, NCBP2, NCBP2AS2, NCEH1, NCKAP5L, NCOA5,
NCOA7, NCR3LG1, NDC1, NDST2, NDUFA10, NDUFA11, NDUFA7, NDUFAF1, NDUFAF3, NDUFAF4, NDUFAF7, NDUFB1, NDUFB10, NDUFB7, NDUFB9, NDUFS1, NDUFS6, NDUFS7, NDUFV3, NECAP1, NECAP2, NECTIN2, NEK1, NEK8, NEK9,
NELFA, NELFCD, NET1, NEU1, NFE2, NFE2L1, NFE2L2, NFE2L3, NFE4, NFIA, NFIB, NFIC, NFKB1, NFKB2, NFS1, NFU1, NFYC, NGDN, NGLY1, NHP2, NIFK, NIPSNAP1, NIPSNAP2, NISCH, NKIRAS1,
NKRF, NLE1, NME1, NME1-NME2, NMRAL1, NMT1, NOC2L, NOC4L, NOL10, NOL11, NOL7, NOL8, NOL9, NOM1, NOP14, NOPCHAP1, NOTCH1, NOXO1, NPAT, NPW, NR1D1, NR1D2, NR1H3, NR2C1, NR2C2,
NR2F2, NR6A1, NRARP, NRAS, NRL, NSMCE3, NSUN2, NSUN4, NSUN5, NSUN6, NT5C3A, NT5DC3, NUCB1, NUCLEOLIN, NUDT12, NUDT3, NUF2, NUFIP2, NUMBL, NUP153, NUP155, NUP214, NUP50, NUP50-DT, NUP62,
NUP88, NUP98, NUSAP1, NXT1, OAZ2, OCEL1, ODAD1, ODC1, ODF2, OGFOD3, OGT, OIP5, OLA1, OMA1, ORMDL2, OSBPL9, OSER1, OSER1-DT, OSGEPL1, OSGEPL1-AS1, OSGIN1, OSTC, OTUB1, OXLD1, OXR1,
PA2G4, PAAF1, PABPC1, PABPN1, PACSIN2, PAF1, PAFAH1B2, PAFAH2, PAGR1, PAIP2, PAM, PAM16, PAN2, PAN3, PAPOLA, PARL, PARP10, PARS2, PASD1, PATZ1, PAXBP1, PBRM1, PCBP1, PCBP1-AS1, PCBP2,
PCCB, PCDH9, PCGF1, PCK2, PCLAF, PCNX4, PCNX4-DT, PCYOX1, PDAP1, PDCD2, PDCD6, PDE4A, PDE5A, PDE8A, PDHX, PDPR2P, PDXK, PEAK3, PELI3, PELP1, PELP1-DT, PER1, PES1, PET117, PEX1,
PEX12, PEX6, PFAS, PFDN5, PFKP, PFN1, PGAP2, PGBD2, PGK1, PGLS, PGLS-DT, PGP, PGRMC2, PGS1, PHC2, PHC3, PHF13, PHF19, PHF21A, PHF23, PHF3, PHF7, PHLPP2, PHRF1, PIAS2,
PICALM, PIDD1, PIERCE1, PIEZO1, PIGG, PIH1D1, PIK3IP1, PIM3, PINX1, PIP4K2B, PIP4K2C, PIP5K1C, PITPNB, PITX1, PITX3, PIWIL4, PKMYT1, PKP2, PKP4, PLAGL2, PLD6, PLEKHG2, PLEKHJ1, PLEKHO2, PLK1,
PLPP2, PMPCA, PMS2, PNMT, PNPLA8, PNPO, PNPT1, PNRC1, POC1A, POC5, POFUT1, POFUT2, POGK, POGLUT1, POLD1, POLE2, POLE3, POLR1B, POLR2D, POLR2H, POLR2I, POLR2L, POLR3E, POLR3G, POLR3K,
POM121, POP7, POU2F1, POU6F1, PPA1, PPAN, PPAN-P2RY11, PPARD, PPAT, PPDPF, PPFIA3, PPIA, PPIG, PPIL4, PPM1A, PPM1F, PPP1CA, PPP1CC, PPP1R10, PPP1R12C, PPP1R14B, PPP1R15B, PPP1R18, PPP1R2, PPP2CB,
PPP2R2A, PPP2R3C, PPP3CB, PPP3CB-AS1, PPP4R3B, PPP4R3B-DT, PPP5D1P, PPP6R1, PRAME, PRAME-AS, PRDX1, PREPL, PRKAR1B, PRKD2, PRKD3, PRKD3-DT, PRKRIP1, PRMT1, PRMT5, PRMT5-DT, PROCR, PRODHLP, PRORP, PROSER2-AS1, PRP4K,
PRPF18, PRPF19, PRPF31, PRPF40B, PRPF6, PRPSAP1, PRR14L, PRR3, PRRC2A, PRSS21, PRSS27, PRSS57, PSAT1, PSMA3, PSMA3-AS1, PSMA4, PSMB3, PSMC2, PSMC4, PSMD12, PSMD14, PSMD14-DT, PSMD9, PSME2, PSME3,
PSMG4, PSPH, PSRC1, PSTK, PTBP1, PTCD1, PTDSS2, PTGES2, PTGES2-DT, PTGES3, PTGS1, PTGS2, PTK7, PTMA, PTP4A2, PTPA, PTPN2, PTPN7, PTPRA, PTPRU, PUM2, PURB, PURG, PUS1, PUSL1,
PXN-AS1, PXT1, PYCR1, PYCR3, QDPR, QSER1, QTRT1, R3HDM2, R3HDM2-DT, RAB10, RAB1A, RAB2B, RAB32, RAB35, RAB35-AS1, RAB3GAP1, RAB7A, RAB8A, RABAC1, RABGAP1L, RABGGTA, RAC3, RACK1, RAD23B, RAD50,
RAD51C, RAD54L, RAD9A, RAD9B, RALGDS, RAN, RANBP1, RANBP2, RANBP3, RANBP3-DT, RANGAP1, RASGRF1, RBBP5, RBFA, RBKS, RBL1, RBL2, RBM15B, RBM19, RBM28, RBM3, RBM38, RBM48, RBMX, RC3H2,
RCC1L, RCC2, RCL1, RCN2, RCOR1, RCOR3, REPIN1, REPS1, REV1, REX1BD, REXO1, REXO2, REXO4, RFESD, RFX3, RFX5, RFX5-AS1, RGS10, RGS14, RGS5, RHBDD1, RHCE, RHOBTB3, RHOH, RHOQ,
RIC8A, RILP, RIOK3, RIOX2, RLIG1, RMI1, RMP24, RMRP, RN7SKP114, RN7SKP119, RN7SL1, RN7SL2, RN7SL525P, RN7SL774P, RN7SL832P, RNA5SP146, RNA5SP283, RNASEH2B, RNASEK, RNASEK-C17orf49, RND2, RNF139, RNF139-DT, RNF145, RNF149,
RNF166, RNF207, RNF213-AS1, RNF217, RNF25, RNF31, RNF38, RNF44, RNF7, RNMT, RNPS1, RNU11, RNU2-17P, RNU6-1160P, RNU6-7, RNU7-27P, RNY4, RO60, ROCK1, ROCK1P1, ROM1, ROMO1, RPA2, RPA3, RPAIN,
RPF2, RPGRIP1, RPL10, RPL10A, RPL11, RPL12, RPL13, RPL13A, RPL14, RPL15, RPL18, RPL18A, RPL19, RPL21, RPL22, RPL23A, RPL23AP79, RPL26L1, RPL26L1-AS1, RPL27, RPL3, RPL32, RPL32P3, RPL34, RPL34-DT,
RPL35A, RPL36, RPL36A, RPL36A-HNRNPH2, RPL37A, RPL37A-DT, RPL38, RPL41, RPL5, RPL6, RPL7L1, RPL8, RPLP0, RPLP2, RPP40, RPS10, RPS10-NUDT3, RPS11, RPS12, RPS14, RPS15, RPS15A, RPS16, RPS18, RPS19,
RPS2, RPS20, RPS23, RPS24, RPS25, RPS26, RPS27AP4, RPS27L, RPS28, RPS3, RPS3A, RPS5, RPS6, RPS7, RPS9, RPSA, RPSAP31, RRP1, RRP12, RRP15, RRP1B, RRP8, RRS1, RRS1-DT, RSL24D1,
RSPH3, RSU1, RTF1, RTRAF, RUFY2, RUNDC3B, RUSC1, RUSF1, RUSF1-DT, RUVBL1, RWDD2B, RYK, S100PBP, SACK1A, SACM1L, SAFB, SAFB2, SAGE1, SAMD10, SAMD15, SAMD4B, SAMTOR, SAP30, SAP30-DT, SAR1A,
SARAF, SARNP, SARS2, SART1, SART3, SASS6, SATB2, SBDSP1, SBF1, SBNO1, SCAF1, SCAF11, SCAMP5, SCAND1, SCAP, SCARNA16, SCFD1, SCG3, SCHLAP1, SCMH1-DT, SCN4A, SCPEP1, SCRT1, SCYL1, SCYL3,
SDAD1, SDCBP2-AS1, SDCCAG8, SDF2L1, SDHAF3, SDHAP1, SDHAP2, SEC14L1, SEC16A, SEC22B, SEC23A, SEC23B, SEC23IP, SEC24A, SEC24C, SEC31A, SEC61B, SECISBP2, SEH1L, SELENOH, SELENOM, SELENOOLP, SEMA4C, SEMA4G, SEPTIN11,
SEPTIN5, SERBP1, SERP1, SERTAD2, SET, SETD5, SETD6, SETMAR, SF1, SF3A2, SF3A3, SF3B3, SF3B4, SFPQ, SFR1, SFT2D2, SFXN2, SFXN4, SGF29, SGSM2, SGTA, SH2B1, SH2B3, SH2D2A, SH3BGR,
SH3BP2, SH3GL1, SHLD3, SHMT2, SIAH1, SIK2, SIN3A, SINHCAF, SIRT1, SIRT6, SIVA1, SKAP2, SKIDA1, SKOR1-AS1, SLC11A2, SLC12A9, SLC12A9-AS1, SLC13A3, SLC16A5, SLC16A6, SLC19A1, SLC19A2, SLC1A5, SLC25A10, SLC25A12,
SLC25A22, SLC25A36, SLC25A38, SLC25A42, SLC25A45, SLC25A5, SLC25A5-AS1, SLC25A51, SLC27A1, SLC27A2, SLC27A5, SLC27A6, SLC29A1, SLC29A3, SLC2A1-DT, SLC2A4, SLC2A9, SLC30A7, SLC30A8, SLC33A2, SLC35A4, SLC35A5, SLC35F2, SLC35G1, SLC38A1,
SLC38A5, SLC39A11, SLC39A14, SLC39A8, SLC3A2, SLC4A2, SLC60A1, SLC6A6, SLC71A1, SLC7A11, SLC7A5, SLC7A5P1, SLC7A7, SLCO4A1, SMAD2, SMARCA2, SMARCD1, SMARCD2, SMC2, SMC6, SMCHD1, SMCR8, SMG1P3, SMG5, SMG9,
SMIM12, SMIM14, SMIM14-DT, SMIM20, SMIM7, SMPD1, SMYD5, SNAI1, SNAPIN, SND1, SNF8, SNHG11, SNHG16, SNHG19, SNHG20, SNHG25, SNHG26, SNHG3, SNHG32, SNHG4, SNHG5, SNHG7, SNHG8, SNORA13, SNORA24,
SNORA26, SNORA48, SNORA50C, SNORA73A, SNORA78, SNORA7A, SNORD101, SNORD104, SNORD12C, SNORD15A, SNORD1C, SNORD42B, SNORD43, SNORD48, SNORD50B, SNORD54, SNORD60, SNORD95, SNRK, SNRNP25, SNRNP35, SNRNP70, SNRPA, SNRPD1, SNRPG,
SNU13, SNX25, SNX30, SNX30-DT, SNX4, SNX5, SNX6, SOCS4, SOCS7, SOD2, SON, SOS2, SOX18, SPACA6, SPATA24, SPATA2L, SPATA33, SPATA7, SPHK1, SPHK2, SPRED2, SPRTN, SPRYD4, SPTB, SPTLC2,
SQSTM1, SRA1, SRCAP, SRD5A1, SREBF2, SREK1, SRF, SRRD, SRRM2, SRRM2-AS1, SRRM5, SRSF1, SRSF10, SRSF11, SRSF2, SRSF3, SRSF4, SRSF9, SRXN1, SSC4D, SSNA1, SSR1, SSU72, SSU72-AS1, STAG3L3,
STAG3L5P, STARD7, STAT1, STAT3, STAU1, STAU2, STEEP1, STK25, STK36, STK4, STK4-DT, STK40, STKLD1, STMP1, STX10, STX16, STX16-NPEPL1, STX18, STX18-AS1, STX2, STX4, STX7, STXBP2, STYX, SUDS3,
SUGP2, SUGT1P4-STRA6LP, SUGT1P4-STRA6LP-CCDC180, SUPT3H, SUPT5H, SUPV3L1, SURF4, SURF6, SUSD3, SYNGAP1, SYNPO2L, SYNRG, SYVN1, TACO1, TAF13, TAF3, TAF5L, TAF6L, TAF8, TAF9B, TAGLN2, TANGO2, TAOK1, TARS1, TAS1R1,
TASOR, TASOR2, TATDN1, TBC1D17, TBC1D2, TBCB, TBCD, TBL1X, TBL1XR1, TBL2, TBL3, TBPL1, TBX6, TC2N, TCEA2, TCF12, TCF25, TCF3, TCOF1, TDP1, TEAD4, TECR, TEF, TELO2, TENT4A,
TENT4B, TEP1, TEX14, TEX19, TEX261, TEX9, TFAM, TFPI, TFPT, TFR2, TGFB1, TGFB3, TGFBRAP1, TGIF2, TGIF2-RAB5IF, TGS1, THAP1, THAP4, THAP5, THAP9-AS1, THOC1, THOC5, THOC6, THUMPD3-AS1, TIA1,
TIAL1, TIGD5, TIMM10, TIMM13, TIMM22, TIMM8A, TIMMDC1, TIPARP, TIPE1, TIPIN, TIRAP-AS1, TKFC, TLCD1, TLCD3B, TM2D2, TM2D3, TM9SF1, TM9SF4, TMA16, TMC6, TMC8, TMCC1, TMCC1-DT, TMED1, TMED8,
TMEM123, TMEM123-DT, TMEM144, TMEM14C, TMEM167A, TMEM167B, TMEM167B-DT, TMEM168, TMEM179B, TMEM18, TMEM18-DT, TMEM183A, TMEM192, TMEM214, TMEM222, TMEM242, TMEM248, TMEM250, TMEM253, TMEM258, TMEM260, TMEM268, TMEM38A, TMEM39A, TMEM53,
TMEM68, TMEM69, TMEM70, TMEM79, TMEM91, TMPO-AS1, TMX1, TMX2, TMX2-CTNND1, TNFAIP2, TNFRSF10A, TNFRSF10A-DT, TNFRSF21, TNIP2, TNPO2, TNS2-AS1, TOB2, TOE1, TOM1L1, TOMM34, TOMM40, TOMM6, TOP3A, TOR1A, TOR1AIP2,
TOR4A, TOX4, TP53, TPD52L2, TPK1, TPRA1, TPTEP1, TRAF7, TRAJ7, TRAPPC13, TRAPPC4, TRAPPC6A, TRAPPC8, TRIAP1, TRIB1, TRIB3, TRIM16L, TRIM23, TRIM28, TRIM41, TRIM59, TRIM59-IFT80, TRIM61, TRIM7, TRIP4,
TRIP6, TRIT1, TRMT1, TRMT10B, TRMT13, TRMT2A, TRMT44, TRMT6, TRMT61B, TRNAU1AP, TRPC1, TRPC4AP, TRPM7, TRUB2, TSEN15, TSEN2, TSEN34, TSFM, TSLIG2, TSLP, TSN, TSNAX, TSNAX-DISC1, TSNAX-DT, TSPAN12,
TSPAN13, TSPAN32, TSPAN4, TSR1, TSSK3, TTC19, TTC21B, TTC27, TTC28, TTC28-AS1, TTC33, TTC9C, TTK, TTLL12, TTLL4, TTPAL, TUBA1B, TUBB4B, TUBGCP3, TUBGCP4, TUBGCP5, TUBGCP6, TUT1, TVP23B, TXN,
TXNDC12, TXNDC16, TXNDC9, TXNIP, TXNL1, TXNL4A, TXNRD1, U2AF2, U2SURP, U2SURP-AS1, UBA52, UBA6, UBA6-DT, UBAC1, UBAP2, UBAP2L, UBB, UBC, UBE2B, UBE2D3, UBE2E2, UBE2E2-DT, UBE2G2, UBE2M, UBE2N,
UBE2Q2P1, UBE2S, UBE2Z, UBE3C, UBE4A, UBE4B, UBIAD1, UBQLN4, UBR5, UBTF, UBXN1, UBXN6, UBXN8, UCHL3, UCHL5, UCK1, UEVLD, UFD1, UFM1, UFSP1, UIMC1, ULBP1, ULK3, UMAD1, UNK,
UNKL, UPF3A, UQCC2, UQCC4, UQCC6, URB2, URI1, USE1, USP2, USP2-AS1, USP24, USP3, USP4, USP42, USPL1, UTP11, UTP14A, UTP15, UTP25, UTP3, UTS2B, VAMP3, VAMP4, VAPA, VARS1,
VASP, VAT1, VCPKMT, VEGFA, VGLL4, VIRMA, VIRMA-DT, VMA22, VMAC, VPS18, VPS29, VPS37B, VPS37C, VPS41, VPS4B, VPS50, VPS51, VPS52, VPS8, VPS9D1, VPS9D1-AS1, VRK3, VRTN, VTI1B, VWA7,
VWDE, WARS1, WASHC4, WDHD1, WDR18, WDR20, WDR24, WDR25, WDR36, WDR4, WDR43, WDR48, WDR5, WDR53, WDR81, WDR82, WDR89, WDR90, WFDC3, WHRN, WIPF2, WIPI1, WIPI2, WIZ, WRAP53,
WRAP73, WRN, WTAP, WWP1, XIST, XPO4, XPOT, XRCC4, XRCC5, XRN2, YARS1, YARS2, YBX1, YBX3, YIF1A, YIPF5, YIPF7, YJU2, YLPM1, YPEL1, YPEL3, YPEL3-DT, YTHDF1, YWHAG, Y_RNA,
Z82244.2, Z99572.1, ZAR1L, ZBTB1, ZBTB10, ZBTB17, ZBTB25, ZBTB3, ZBTB35, ZBTB37, ZBTB40, ZBTB7A, ZC2HC1C, ZC3H12A, ZC3H12C, ZC3HC1, ZCCHC2, ZCCHC7, ZCWPW1, ZDHHC24, ZDHHC3, ZDHHC4, ZDHHC9, ZFAND1, ZFAS1,
ZFP1, ZFP14, ZFP36L1, ZFP36L2, ZFP91, ZFPL1, ZFYVE1, ZFYVE28, ZGPAT, ZGRF1, ZKSCAN1, ZKSCAN2, ZKSCAN8, ZMIZ2, ZMPSTE24, ZMYM6, ZNF101, ZNF121, ZNF134, ZNF143, ZNF143-AS1, ZNF181, ZNF184, ZNF19, ZNF195,
ZNF200, ZNF202, ZNF213-AS1, ZNF217, ZNF219, ZNF239, ZNF254, ZNF260, ZNF267, ZNF276, ZNF280B, ZNF280C, ZNF280D, ZNF282, ZNF3, ZNF311, ZNF318, ZNF321P, ZNF333, ZNF337-AS1, ZNF343, ZNF397, ZNF398, ZNF408, ZNF429,
ZNF441, ZNF443, ZNF444, ZNF460, ZNF460-AS1, ZNF473, ZNF480, ZNF485, ZNF487, ZNF497, ZNF512, ZNF513, ZNF518A, ZNF521, ZNF529, ZNF529-AS1, ZNF550, ZNF561, ZNF561-AS1, ZNF567, ZNF574, ZNF576, ZNF580, ZNF581, ZNF584,
ZNF585B, ZNF587B, ZNF589, ZNF593, ZNF595, ZNF598, ZNF600, ZNF609, ZNF614, ZNF621, ZNF628, ZNF644, ZNF664, ZNF678, ZNF687, ZNF70, ZNF706, ZNF711, ZNF721, ZNF74, ZNF740, ZNF747, ZNF76, ZNF770, ZNF771,
ZNF775, ZNF785, ZNF787, ZNF84, ZNF84-DT, ZNF876P, ZNF891, ZNF91, ZNFX1, ZNRF1, ZNRF3, ZP3, ZRANB2, ZRANB2-DT, ZSCAN12, ZSCAN2, ZSCAN25, ZSCAN29, ZZZ3
